Increased Susceptibility To Type I Hypersensitivity Reaction MP:0005596
Mus musculus, Enrichr library MGI Mammalian Phenotype Level 4 2024

Set type: genes associated with a phenotype
Resource: http://www.informatics.jax.org/

Genes (33):
Adora2b, C3ar1, Cd276, Cd300lf, Cish, Dusp1, Dusp10, Enpp3, Fcer2a, Fcgr2b, Fyn, Hpgds, Il13, Il4ra, Lilrb4a, Lpar2, Mfsd2b, Milr1, Mme, Pip5k1b, Pla2g4a, Ppia, Ptafr, Ptgdr2, Ptger3,
Ptges, Ptges2, Rgs13, Rgs3, Stard7, Tbxa2r, Tnfrsf1a, Trpm4
